# neuronal dense core vesicle membrane

Organism: Xenopus laevis
Source: Gene Ontology annotations
Aspect: cellular component
Evidence codes: IEA electronic annotation

The lipid bilayer surrounding a neuronal dense core vesicle.

Genes annotated directly (1):
- cadps.L (Ca2+ dependent secretion activator L homeolog): located in, IEA

Identifier: GO:0099012
Parent terms: is a dense core granule membrane; part of neuronal dense core vesicle
